# GO0050881 musculoskeletal movement

Organism: Mus musculus
Source: miEAA, miRWalk GO mature

microRNAs (4):
mmu-miR-181a-5p, mmu-miR-324-3p, mmu-miR-124-3p, mmu-miR-30e-5p
